# non-homologous end joining pathway of double-strand break repair

Organism: Rattus norvegicus
Source: Rat Genome Database Pathway Ontology annotations
Evidence codes: IEA electronic annotation; ISO sequence orthology

A specific pathway for repair of double-strand breaks. Possibly constitutive, it is the most important pathway in mammalian cells and plays an important role in mitotically replicating cells.

Genes annotated directly (19):
- Aplf (aprataxin and PNKP like factor): ISO PMID:20192759
- Aptx (aprataxin): ISO PMID:20192759
- Dclre1c (DNA cross-link repair 1C): IEA from KEGG; ISO PMID:20192759
- Dntt (DNA nucleotidylexotransferase): IEA from KEGG; ISO PMID:20192759
- Fen1 (flap structure-specific endonuclease 1): IEA from KEGG
- Lig4 (DNA ligase 4): IEA from KEGG; ISO PMID:20192759
- Mre11 (MRE11 double strand break repair nuclease): IEA from KEGG
- Nhej1 (nonhomologous end-joining factor 1): IEA from KEGG; ISO PMID:20192759
- Pnkp (polynucleotide kinase 3'-phosphatase): ISO PMID:20192759
- Poll (DNA polymerase lambda): IEA from KEGG; ISO PMID:20192759
- Polm (DNA polymerase mu): IEA from KEGG; ISO PMID:20192759
- Prkdc (protein kinase, DNA-activated, catalytic subunit): ISO PMID:20192759
- Rad50 (RAD50 double strand break repair protein): IEA from KEGG
- Rbbp8 (RB binding protein 8, endonuclease): ISO PMID:19633668
- Rif1 (replication timing regulatory factor 1): ISO PMID:24326623
- Tp53bp1 (tumor protein p53 binding protein 1): ISO PMID:24326623
- Xrcc4 (X-ray repair cross complementing 4): IEA from KEGG; ISO PMID:20192759
- Xrcc5 (X-ray repair cross complementing 5): IEA from KEGG; ISO PMID:20192759
- Xrcc6 (X-ray repair cross complementing 6): IEA from KEGG; ISO PMID:20192759

Identifier: PW:0000203
Parent terms: is a double-strand DNA repair pathway
